# CD8 naive, bonemarrow pelvis

Organism: Homo sapiens
Source: Human Reference Atlas ASCT+B tables
Organ: bonemarrow pelvis

Gene markers (4):
- IL7R (interleukin 7 receptor)
- TRAC (T cell receptor alpha constant)
- AQP3 (aquaporin 3 (Gill blood group))
- CD3D (CD3 delta subunit of T-cell receptor complex)

Protein markers (5):
- CD4-
- CCR7+
- CD3+
- CD8-
- CD45RA-

Located in: Bone marrow
